regulation of bone resorption (GO:0045124)
Mus musculus, miEAA, GO Annotations indirect mature

microRNAs (38):
mmu-miR-103-3p, mmu-miR-1187, mmu-miR-1190, mmu-miR-128-3p, mmu-miR-137-3p, mmu-miR-149-5p, mmu-miR-155-5p, mmu-miR-15a-5p, mmu-miR-15b-5p, mmu-miR-16-5p, mmu-miR-17-5p, mmu-miR-181a-5p, mmu-miR-1906, mmu-miR-1907, mmu-miR-195a-5p, mmu-miR-1968-5p, mmu-miR-214-3p, mmu-miR-223-3p, mmu-miR-24-3p, mmu-miR-301b-3p, mmu-miR-322-5p, mmu-miR-34b-5p, mmu-miR-466a-5p, mmu-miR-466b-5p, mmu-miR-466c-5p,
mmu-miR-466d-5p, mmu-miR-466e-5p, mmu-miR-466i-5p, mmu-miR-466k, mmu-miR-466l-5p, mmu-miR-466o-5p, mmu-miR-466p-5p, mmu-miR-497a-5p, mmu-miR-541-5p, mmu-miR-758-3p, mmu-miR-761, mmu-miR-883a-5p, mmu-miR-9-5p
